Organism: Macaca mulatta
Source: Gene Ontology annotations
Aspect: biological process
Evidence codes: IBA biological aspect of ancestor; IEA electronic annotation

Genes annotated directly (3):
- HAAO (3-hydroxyanthranilate 3,4-dioxygenase): involved in, IEA; IBA
- KYNU (kynureninase): involved in, IEA
- KMO (kynurenine 3-monooxygenase): involved in, IEA

GO term: quinolinate biosynthetic process
The chemical reactions and pathways resulting in the formation of quinolinate, the anion of quinolinic acid, also known as 2,3-pyridinedicarboxylic acid.
Identifier: GO:0019805
Synonyms: quinolinate anabolism; quinolinate biosynthesis; quinolinate formation; quinolinate synthesis
Parent terms: is a dicarboxylic acid biosynthetic process; is a quinolinate metabolic process; is a pyridine-containing compound biosynthetic process
